receptor tyrosine kinase binding (GO:0030971)
Mus musculus, miEAA, GO Annotations indirect mature

microRNAs (121):
- mmu-miR-22-5p
- mmu-miR-3085-3p
- mmu-miR-3057-5p
- mmu-miR-362-5p
- mmu-miR-292a-5p
- mmu-miR-466l-3p
- mmu-miR-290a-5p
- mmu-miR-330-5p
- mmu-miR-539-3p
- mmu-miR-297a-5p
- mmu-miR-3964
- mmu-miR-7b-5p
- mmu-miR-1306-5p
- mmu-miR-883b-5p
- mmu-miR-9-5p
- mmu-miR-301b-3p
- mmu-miR-669m-3p
- mmu-miR-129-5p
- mmu-miR-5101
- mmu-miR-466j
- mmu-miR-3082-5p
- mmu-miR-466f
- mmu-miR-343
- mmu-miR-466n-5p
- mmu-miR-467f
- mmu-miR-673-5p
- mmu-miR-19b-3p
- mmu-miR-466f-5p
- mmu-miR-546
- mmu-miR-541-5p
- mmu-miR-34c-5p
- mmu-miR-466k
- mmu-miR-326-3p
- mmu-miR-466m-5p
- mmu-miR-466d-5p
- mmu-miR-27b-3p
- mmu-miR-486a-5p
- mmu-miR-339-5p
- mmu-miR-669f-3p
- mmu-miR-30e-5p
- mmu-miR-3108-5p
- mmu-miR-124-3p
- mmu-miR-138-5p
- mmu-miR-466m-3p
- mmu-miR-466f-3p
- mmu-miR-297b-5p
- mmu-miR-150-5p
- mmu-miR-28c
- mmu-miR-3473d
- mmu-miR-3473c
- mmu-miR-377-3p
- mmu-miR-466o-3p
- mmu-miR-466h-5p
- mmu-miR-215-5p
- mmu-miR-224-5p
- mmu-miR-1839-3p
- mmu-miR-340-5p
- mmu-miR-3089-5p
- mmu-miR-216a-5p
- mmu-miR-143-3p
- mmu-miR-1264-5p
- mmu-miR-208a-5p
- mmu-miR-1195
- mmu-miR-34b-5p
- mmu-miR-124-5p
- mmu-miR-26a-5p
- mmu-miR-149-5p
- mmu-miR-17-5p
- mmu-miR-466l-5p
- mmu-miR-3064-5p
- mmu-miR-703
- mmu-miR-28b
- mmu-miR-301a-3p
- mmu-miR-204-5p
- mmu-miR-136-5p
- mmu-miR-381-3p
- mmu-miR-1897-5p
- mmu-miR-5130
- mmu-miR-139-5p
- mmu-miR-466q
- mmu-miR-10a-5p
- mmu-miR-471-5p
- mmu-miR-449c-5p
- mmu-miR-665-3p
- mmu-miR-873a-5p
- mmu-miR-690
- mmu-miR-34a-5p
- mmu-miR-3076-3p
- mmu-miR-324-3p
- mmu-miR-103-3p
- mmu-miR-297c-5p
- mmu-miR-10b-5p
- mmu-miR-126a-3p
- mmu-miR-1a-3p
- mmu-miR-449b
- mmu-miR-223-3p
- mmu-miR-449a-5p
- mmu-miR-425-5p
- mmu-miR-192-5p
- mmu-miR-134-5p
- mmu-miR-342-3p
- mmu-miR-181a-5p
- mmu-miR-3095-5p
- mmu-miR-142a-3p
- mmu-miR-5135
- mmu-miR-335-3p
- mmu-miR-27a-3p
- mmu-miR-362-3p
- mmu-miR-486b-5p
- mmu-miR-713
- mmu-miR-466i-5p
- mmu-miR-15a-5p
- mmu-miR-804
- mmu-miR-1894-3p
- mmu-miR-329-3p
- mmu-miR-674-5p
- mmu-miR-706
- mmu-miR-669m-5p
- mmu-miR-376a-3p
- mmu-miR-466i-3p
- mmu-miR-216b-5p
